CMP-N-acetylneuraminate transmembrane transporter activity
Canis lupus familiaris, Gene Ontology annotations

Enables the transfer of a CMP-N-acetylneuraminate from one side of a membrane to the other.

Identifier: GO:0005456
Parent terms: is a pyrimidine nucleotide-sugar transmembrane transporter activity
Aspect: molecular function
Evidence codes: IBA biological aspect of ancestor; IEA electronic annotation

Genes annotated directly (1):
- SLC35A1 (solute carrier family 35 member A1): enables, IBA; IEA
